# detection of temperature stimulus involved in sensory perception of pain

Organism: Bos taurus
Source: Gene Ontology annotations
Aspect: biological process
Evidence codes: IEA electronic annotation; ISS sequence or structural similarity

The series of events involved in the perception of pain in which a temperature stimulus is received and converted into a molecular signal.

Genes annotated directly (1):
- SCRN3 (secernin 3): involved in, IEA; ISS

Genes annotated directly: involved in, IEA (6):
ANO1 EPHB1 MMP24 SCN10A SCN11A TRPV1

Identifier: GO:0050965
Synonyms: perception of pain, detection of temperature stimulus; perception of pain, sensory detection of temperature stimulus; perception of pain, sensory transduction of temperature stimulus; sensory detection of temperature stimulus during perception of pain; sensory detection of thermal stimulus during sensory perception of pain; sensory perception of pain, sensory detection of thermal stimulus
Parent terms: is a detection of temperature stimulus involved in sensory perception; part of sensory perception of pain
